Organism: Homo sapiens
Source: Enrichr library Rummagene transcription factors
Set type: gene sets mined from supplementary tables of open-access papers
Resource: https://rummagene.com/

Genes (32):
BANK1 BCL10 BCL11B BLK BLM BLNK BLOC1S6 BPIFA1 BRCA1 BRCA2 BRIP1 BTK C1QA C1QB C1QC C1R C1S C2 C3 C4A C4B C4BPA C4B_2 C5 C6
C7 C8A C8B C8G C9 CA2 CARD11

Gene set: PMC9302041-DataSheet 1.docx-0-BACH2 BACH2
Study: PMC9302041
